GO term: anisotropic cell growth
Species: Aspergillus nidulans FGSC A4
Database: Gene Ontology annotations
Description: The process in which a cell irreversibly increases in size in one or more axes, where the growth rate varies according to the direction of growth. Growth may be limited to a particular axis, axes, or to particular locations on the surface of the cell.
Identifier: GO:0051211
Synonyms: non-isotropic cell growth
Parent terms: is a cell growth
Aspect: biological process
Evidence codes: IMP mutant phenotype

Genes annotated directly (7):
- ANIA_02871 (protein mcnC): acts upstream of or within, IMP PMID:18931041
- ANIA_05020 (Arf family GTPase arfB): acts upstream of or within, IMP PMID:18539885
- ANIA_06037 (glucose-6-phosphate isomerase): acts upstream of or within, IMP PMID:16798030
- bimG: acts upstream of or within, IMP PMID:2544297
- cbf5 (pseudouridine synthase swoC): acts upstream of or within, IMP PMID:14573468
- sac6 (fimbrin): acts upstream of or within, IMP PMID:18331474
- swoH: acts upstream of or within, IMP PMID:14665452
